autosomal dominant isolated macrothrombocytopenia 2
Drosophila melanogaster, Alliance of Genome Resources disease annotations

A thrombocytopenia that is characterized by the finding of low platelet numbers and abnormally large platelets with irregular shapes that has material basis in heterozygous mutation in the TUBA8 gene on chromosome 22q11.

Identifier: DOID:0060995
Synonyms: Isolated Macrothrombocytopenia 2, Autosomal Dominant; MACTHC2; TUBA8-RELATED CONDITION
Parent terms: is a autosomal dominant disease; is a Isolated Macrothrombocytopenia
Evidence codes: IEA electronic annotation

Associated genes (2):
- alphaTub84D (alpha-Tubulin at 84D): implicated via orthology, IEA based on TUBA8 (Hsa)
- alphaTub84B (alpha-Tubulin at 84B): implicated via orthology, IEA based on TUBA8 (Hsa)
